Transcription factor: HES3 (hes family bHLH transcription factor 3)
Species: Homo sapiens
Database: ChEA3, ARCHS4 co-expression library
Content: the 300 genes whose expression follows the factor's most closely across public RNA-seq samples

Co-expressed genes (300):
ZSCAN10, LIN28A, VRTN, CLDN6, PODXL, LRRK1, TRIM71, DNMT3B, PHC1, POU5F1, SEPHS1, SALL2, CYP2S1, GPC4, C13orf42, FZD7, TENT5B, RCOR2, HHLA1, CECR2, PHC1P1, EPHA1, SLC7A3, PRDM14, RBPMS2,
RCC2, TEAD2, HMGA1, ABHD12B, APELA, IGF2BP1, IGF2BP3, LRRN1, FGFR1, CNMD, FBN3, MFGE8, ZIC3, GPR176, LOC102724560, JARID2, SEMA6A, ARID3B, TCF7L1, CBX2, TRIM28, PCDH1, CD24, NACC1, LARGE2,
ZFP42, SLC16A1, COL26A1, VASH2, FRAS1, SALL4, DPPA4, USP44, PFAS, NLN, CARM1, HNRNPA1, CRIPTO, ILF3, KIF26A, NLGN4X, NASP, NT5DC2, USP9X, PRMT1, AASS, IPO5, MAD2L2, DBN1, SINHCAF,
FOXD3, SMARCC1, SFRP1, TERF1, N4BP3, TMEFF1, ZNF219, L1TD1, FBXL19, LMNB1, PSIP1, PHGDH, HNRNPAB, SMO, HNRNPM, SALL1, PARP1, TCF3, CBS, SNRPN, SOX13, CHAF1A, ZIC5, AKIRIN1, LLGL1,
ADAMTS7, CACHD1, GJA1, MYH10, SERBP1, PAICS, RRAS2, LMNB2, UGP2, LIN28B, TKT, IGLON5, AIF1L, MTA3, SMARCD1, DPYSL3, KDM1A, SYNGAP1, SYT6, CLN8, ZNF589, ROR1, CGNL1, ADGRL2, SOX2,
GLI2, HNRNPL, DAZAP1, CDC25A, SFRP2, RPL39L, GLDC, FIGNL2, ANOS1, KLHDC7A, CAD, CACNG7, LAPTM4B, MSH6, MID1IP1, UNG, HMGB3, EPHB4, PBX2, SNRPA, ZBTB12, G3BP2, TUBB, PKDCC, RIMS4,
EHMT2, MSH2, PELP1, EEF2, JADE1, PLCB3, FOXH1, GRIK5, NANOG, F11R, NIPSNAP1, KDM2B, ZNF532, ERCC2, CARHSP1, FUS, WWC2, ADAMTS19, VANGL2, HNRNPA0, AHCY, BEND3, COL18A1, BUB1B, SERPINH1,
G3BP1, WDHD1, UTF1, HNRNPD, ACVR2B, ALPL, MCM3, XRCC5, PGAM1, HIP1, PAWR, MDN1, RAC3, SMPDL3B, HNRNPC, TUNAR, ARHGEF19, TTLL12, GINS1, RNF44, PRR12, OLFM2, POLR3G, RBPMS, RND2,
NUCLEOLIN, STRN4, SAE1, KDM4A, PALM3, HSP90AB1, DCAF15, MCM5, PTPRS, ZMYM3, NUP205, ICMT, ZNF423, HSD17B4, USO1, MARCKSL1, MED14, PLA2G3, PTK7, PRPS1, NSD1, BUB1, CIB2, NONO, SLC39A1,
KIFC1, TRIM24, ECEL1P1, SPRY4, GTF3C1, ADGRL1, JPT2, NPM3, PPM1B, ANKS6, MTA1, ESRP1, KPNB1, TCOF1, LPCAT1, LARP1, USP28, LSR, EXTL3, POLD1, GULP1, PLEKHG4B, NPM1, SUPT16H, SSRP1,
TIMELESS, KCNK5, NME4, ARMCX2, XPO1, CBX1, QSER1, NECTIN1, KHDRBS1, UBE2K, NKX1-2, IGF2BP2, OAZ2, NCAPG2, COPG2, RBM12, HNRNPU, DESI2, GIGYF1, GJC1, HNRNPA2B1, ANP32A, KNOP1, HNRNPA3, MLEC,
BCL9, HTR7, GATAD2A, BEND4, TAF15, TEAD4, FSCN1, UNC119B, SMARCA4, NECTIN2, HNRNPK, QPRT, GFPT2, MCM4, NFE2L3, LGR4, HSPD1, GYG2, LIG3, CNN2, VCL, SLC29A1, UBFD1, NR6A1, ETV4
